# protein neddylation

Organism: Sus scrofa
Source: Gene Ontology annotations
Aspect: biological process
Evidence codes: IBA biological aspect of ancestor; IEA electronic annotation

Covalent attachment of the ubiquitin-like protein NEDD8 (RUB1) to another protein.

Genes annotated directly (2):
- UBE2M (ubiquitin conjugating enzyme E2 M): involved in, IBA; IEA
- NEDD8 (NEDD8 ubiquitin like modifier): involved in, IBA

Genes annotated directly: involved in, IEA (6):
- NAE1 (NEDD8 activating enzyme E1 subunit 1)
- RBX1 (ring-box 1)
- RNF7 (ring finger protein 7)
- TRIM40 (tripartite motif containing 40)
- UBA3 (ubiquitin like modifier activating enzyme 3)
- UBE2F (ubiquitin conjugating enzyme E2 F (putative))

Identifier: GO:0045116
Synonyms: RUB1-protein conjugation
Parent terms: is a protein modification by small protein conjugation
